Organism: Homo sapiens
Source: DisGeNET, curated associations
Class: Neoplastic Process

Associated genes (44):
- RET (ret proto-oncogene): score 0.80; CGI, CTD, UNIPROT; 1 papers
- BRAF (B-Raf proto-oncogene, serine/threonine kinase): score 0.60; CGI, CTD; 6 papers
- TP53 (tumor protein p53): score 0.60; CGI, CTD; 1 papers
- TSHR (thyroid stimulating hormone receptor): score 0.60; CTD, UNIPROT; 2 papers
- KRAS (KRas proto-oncogene, GTPase): score 0.59; CGI, CTD; 1 papers
- HRAS (HRas proto-oncogene, GTPase): score 0.56; CGI, CTD; 1 papers
- PTEN (phosphatase and tensin homolog): score 0.50; CGI; 0 papers
- PRKAR1A (protein kinase cAMP-dependent type I regulatory subunit alpha): score 0.45; CGI; 0 papers
- DICER1 (dicer 1, ribonuclease III): score 0.45; CGI; 0 papers
- CXCL8 (C-X-C motif chemokine ligand 8): score 0.40; CTD; 1 papers
- PIK3CA (phosphatidylinositol-4,5-bisphosphate 3-kinase catalytic subunit alpha): score 0.40; CGI; 0 papers
- PPARG (peroxisome proliferator activated receptor gamma): score 0.40; CTD; 1 papers
- SLC5A5 (solute carrier family 5 member 5): score 0.40; CTD; 2 papers
- TERT (telomerase reverse transcriptase): score 0.40; CTD; 1 papers
- CCND1 (cyclin D1): score 0.38; CTD; 1 papers
- MTOR (mechanistic target of rapamycin kinase): score 0.38; CGI; 0 papers
- HIF1A (hypoxia inducible factor 1 subunit alpha): score 0.37; CTD; 1 papers
- NCOA4 (nuclear receptor coactivator 4): score 0.37; CTD; 1 papers
- PTGS2 (prostaglandin-endoperoxide synthase 2): score 0.36; CTD; 1 papers
- TNF (tumor necrosis factor): score 0.36; CTD; 1 papers
- IL6 (interleukin 6): score 0.35; CTD; 1 papers
- NRAS (NRAS proto-oncogene, GTPase): score 0.35; CGI; 0 papers
- RAP1GAP (RAP1 GTPase activating protein): score 0.34; CTD; 1 papers
- TPM3 (tropomyosin 3): score 0.34; CTD; 1 papers
- CDKN1B (cyclin dependent kinase inhibitor 1B): score 0.33; GENOMICS_ENGLAND; 1 papers
- CCL2 (C-C motif chemokine ligand 2): score 0.33; CTD; 1 papers
- CDH1 (cadherin 1): score 0.32; UNIPROT; 0 papers
- IL1B (interleukin 1 beta): score 0.32; CTD; 1 papers
- ENPP2 (ectonucleotide pyrophosphatase/phosphodiesterase 2): score 0.32; CTD; 1 papers
- TSC2 (TSC complex subunit 2): score 0.32; CGI; 0 papers
- CSF2 (colony stimulating factor 2): score 0.31; CTD; 1 papers
- CXCL10 (C-X-C motif chemokine ligand 10): score 0.31; CTD; 1 papers
- RXRA (retinoid X receptor alpha): score 0.31; CTD; 1 papers
- PRDM2 (PR/SET domain 2): score 0.31; CTD; 1 papers
- EPO (erythropoietin): score 0.30; CTD; 1 papers
- EPOR (erythropoietin receptor): score 0.30; CTD; 1 papers
- MSH6 (mutS homolog 6): score 0.30; CTD; 1 papers
- HPGD (15-hydroxyprostaglandin dehydrogenase): score 0.30; CTD; 1 papers
- IFNA2 (interferon alpha 2): score 0.30; CTD; 1 papers
- PDGFA (platelet derived growth factor subunit A): score 0.30; CTD; 1 papers
- TPR (translocated promoter region, nuclear basket protein): score 0.30; CTD; 1 papers
- BRD4 (bromodomain containing 4): score 0.30; CTD; 1 papers
- PTGES2 (prostaglandin E synthase 2): score 0.30; CTD; 1 papers
- TCF7L1 (transcription factor 7 like 1): score 0.30; CTD; 1 papers

Disease: Thyroid carcinoma
UMLS: C0549473
